Disease: Muscle Cramp
Species: Rattus norvegicus
Database: Rat Genome Database disease ontology annotations
Description: A sustained and usually painful contraction of muscle fibers. This may occur as an isolated phenomenon or as a manifestation of an underlying disease process (e.g., UREMIA; HYPOTHYROIDISM; MOTOR NEURON DISEASE; etc.). (From Adams et al., Principles of Neurology, 6th ed, p1398)
Identifier: DOID:9000373
Synonyms: Cramp; Cramps; Limb Cramp; Limb Cramps; Muscle Cramps; Muscular Cramp
Parent terms: is a muscular disease; is a Neuromuscular Manifestations
Child terms with annotated genes: Hereditary Angiopathy with Nephropathy, Aneurysms, and Muscle Cramps (1)
Evidence codes: ISO sequence orthology

Genes annotated directly (6):
- Col4a1 (collagen type IV alpha 1 chain): ISO from ClinVar PMID:25741868
- Cyp24a1 (cytochrome P450, family 24, subfamily a, polypeptide 1): ISO from ClinVar PMID:21675912
- Nphs2 (NPHS2 stomatin family member, podocin): ISO from ClinVar PMID:10742096
- Col7a1 (collagen type VII alpha 1 chain): ISO from ClinVar PMID:10383749
- Kcnh1 (potassium voltage-gated channel subfamily H member 1): ISO from ClinVar
- Clcn1 (chloride voltage-gated channel 1): ISO from ClinVar PMID:10737121
